GO term: maintenance of protein location in nucleus
Species: Homo sapiens
Database: Gene Ontology annotations
Description: Any process in which a protein is maintained in the nucleus and prevented from moving elsewhere. These include sequestration within the nucleus, protein stabilization to prevent transport elsewhere and the active retrieval of proteins that escape the nucleus.
Identifier: GO:0051457
Synonyms: maintenance of nuclear protein localization; maintenance of protein location in cell nucleus
Parent terms: is a maintenance of protein localization in organelle; part of protein localization to nucleus
Child terms with annotated genes: negative regulation of protein export from nucleus (5); nuclear matrix anchoring at nuclear membrane (3)
Aspect: biological process
Evidence codes: IDA direct assay; IGI genetic interaction; IMP mutant phenotype; IPI physical interaction

Genes annotated directly (12):
- SUPT7L (SPT7 like, STAGA complex subunit gamma): involved in, IDA PMID:15870280
- HNRNPU (heterogeneous nuclear ribonucleoprotein U): involved in, IMP PMID:19617346
- TOPORS (TOP1 binding arginine/serine rich protein, E3 ubiquitin ligase): involved in, IDA PMID:14516784
- BBS4 (Bardet-Biedl syndrome 4): involved in, IGI with PCM1 PMID:15107855
- TAF3 (TATA-box binding protein associated factor 3): involved in, IDA PMID:15870280
- TAF8 (TATA-box binding protein associated factor 8): involved in, IDA PMID:15870280
- PML (PML nuclear body scaffold): acts upstream of or within, IDA PMID:17332504
- MORC3 (MORC family CW-type zinc finger 3): acts upstream of or within, IDA PMID:17332504; IMP PMID:17332504
- SKP1 (S-phase kinase associated protein 1): involved in, IPI with FBXO7 (has input FBXO7) PMID:21378169
- PGR (progesterone receptor): involved in, IMP PMID:20861224
- ARL2BP (ARF like GTPase 2 binding protein): involved in, IMP PMID:18234692
- ARL2 (ARF like GTPase 2): involved in, IDA PMID:18234692

Further genes annotated to more specific terms (8):
- BARD1 (BRCA1 associated RING domain 1)
- FAM76B (family with sequence similarity 76 member B)
- PARK7 (Parkinsonism associated deglycase)
- RANGAP1 (Ran GTPase activating protein 1)
- SP100 (SP100 nuclear body protein)
- SUN1 (Sad1 and UNC84 domain containing 1)
- SUN2 (Sad1 and UNC84 domain containing 2)
- SYNE1 (spectrin repeat containing nuclear envelope protein 1)
